muscle cell ultrastructure variant
Caenorhabditis elegans, WormBase phenotype annotations

Animals display variations in the structure or organization of the components of the muscle, compared to that observed in control animals.

Identifier: WBPhenotype:0002131
Parent terms: is a muscle cell morphology variant

Genes whose perturbation gives this phenotype (3):
- unc-94 (Tropomodulin): (allele) WBPaper00032351
- unc-90: (allele) WB:WBVar00144019
- C06A5.13: (allele) WBPaper00032351
